# Absent fourth finger distal interphalangeal crease

Organism: Homo sapiens
Source: Human Phenotype Ontology gene annotations

Absence of the distal interphalangeal flexion creases of the fourth finger.

Genes with this phenotype in their diseases (2):
- RBBP8 (RB binding protein 8, endonuclease): Jawad syndrome (OMIM:251255)
- TLK2 (tousled like kinase 2): intellectual developmental disorder, autosomal dominant 57 (OMIM:618050, 1/2)

Identifier: HP:0005780
Synonyms: No fourth finger distal interphalangeal crease
Parent terms: is a Absent distal interphalangeal creases
